Disease: Thyroid stimulating hormone measurement
Species: Homo sapiens
Database: DisGeNET, all sources
UMLS: C0202230
Class: Laboratory Procedure

Score 0.1 to 0.3 (42):
ABO ADCY9 DIO1 FGF7 NRG1 INSR NFIA NSF PRKX SYN2 TM4SF4 LHX3 PDE8B VAV3 IGF2BP2 PDE10A CADM1 BCAS3 LPCAT2 HEMGN PRDM11 ANGPTL6 DNAJC5B XKR4 TMEM71
GLIS3 FAM227B ANO5 SPATA13 SDK1 LINC01270 OR2V2 SOX9-AS1 MICOS10 NSFP1 DIRC3 LINC03041 MIR193BHG OBI1-AS1 LINC01229 PTCSC2 MAFTRR
